Organism: Mus musculus
Source: Gene Ontology annotations
Aspect: molecular function
Evidence codes: IEA electronic annotation; IMP mutant phenotype; ISO sequence orthology; ISS sequence or structural similarity

Genes annotated directly (4):
- Slc25a13 (solute carrier family 25 (mitochondrial carrier, adenine nucleotide translocator), member 13): enables, IMP (part of gluconeogenesis; occurs in mitochondrial inner membrane) PMID:14701727
- Slc25a12 (solute carrier family 25 (mitochondrial carrier, Aralar), member 12): enables, IMP (occurs in mitochondrial inner membrane) PMID:15987682
- Slc38a2 (solute carrier family 38, member 2): enables, ISS; ISO; IEA
- Slc1a3 (solute carrier family 1 (glial high affinity glutamate transporter), member 3): enables, IMP PMID:28032905

Further genes annotated to more specific terms (16):
- Grik1 (glutamate receptor, ionotropic, kainate 1)
- Slc13a3 (solute carrier family 13 (sodium-dependent dicarboxylate transporter), member 3)
- Slc17a6 (solute carrier family 17 (sodium-dependent inorganic phosphate cotransporter), member 6)
- Slc17a7 (solute carrier family 17 (sodium-dependent inorganic phosphate cotransporter), member 7)
- Slc17a8 (solute carrier family 17 (sodium-dependent inorganic phosphate cotransporter), member 8)
- Slc1a1 (solute carrier family 1 (neuronal/epithelial high affinity glutamate transporter, system Xag), member 1)
- Slc1a2 (solute carrier family 1 (glial high affinity glutamate transporter), member 2)
- Slc1a4
- Slc1a5
- Slc1a6 (solute carrier family 1 (high affinity aspartate/glutamate transporter), member 6)
- Slc1a7 (solute carrier family 1 (glutamate transporter), member 7)
- Slc25a18 (solute carrier family 25 (mitochondrial carrier), member 18)
- Slc25a22 (solute carrier family 25 (mitochondrial carrier, glutamate), member 22)
- Slc38a6 (solute carrier family 38, member 6)
- Slc7a11
- Ucp2 (uncoupling protein 2 (mitochondrial, proton carrier))

GO term: acidic amino acid transmembrane transporter activity
Enables the transfer of acidic amino acids from one side of a membrane to the other. Acidic amino acids have side chains with a negative charge at pH 7.3.
Identifier: GO:0015172
Parent terms: is a amino acid transmembrane transporter activity
Child terms with annotated genes: L-glutamate transmembrane transporter activity (17); L-aspartate transmembrane transporter activity (10)
